hsa-miR-1298
Homo sapiens, Harmonizome dataset TargetScan Predicted Nonconserved microRNA Targets

microRNA 1298. microRNAs (miRNAs) are short (20-24 nt) non-coding RNAs that are involved in post-transcriptional regulation of gene expression in multicellular organisms by affecting both the stability and translation of mRNAs. miRNAs are transcribed by RNA polymerase II as part of capped and polyadenylated primary transcripts (pri-miRNAs) that can be either protein-coding or non-coding. The primary transcript is cleaved by the Drosha ribonuclease III enzyme to produce an approximately 70-nt stem-loop precursor miRNA (pre-miRNA), which is further cleaved by the cytoplasmic Dicer ribonuclease to generate the mature miRNA and antisense miRNA star (miRNA*) products. The mature miRNA is incorporated into a RNA-induced silencing complex (RISC), which recognizes target mRNAs through imperfect base pairing with the miRNA and most commonly results in translational inhibition or destabilization of the target mRNA. The RefSeq represents the predicted microRNA stem-loop. [provided by RefSeq, Sep 2009] (NCBI Entrez Gene Database, 100302153)

Link: http://www.targetscan.org/cgi-bin/targetscan/vert_70/targetscan.cgi?mirg=hsa-miR-1298
Set type: microRNA
Association: target gene-microRNA associations predicted using nonconserved miRNA seed sequences
Measurement: association by computational motif search

Genes (395):
PML, MXI1, TIMCC, ZNF655, MAP3K13, SPRR3, ZSCAN12, YBEY, PLEKHG7, BTN3A1, UBA52, SAXO2, SLC26A7, LILRB5, TENM2, MYO1H, CHSY3, GCOM1, JAGN1, PIAS1, YPEL4, GRAMD1C, ITGBL1, JMJD4, HTR2B,
BAG4, PSMB7, AGPAT4, NCAM1, PPM1E, PAPPA, C1S, DCLK1, MKI67, CYP1B1, FBXO47, CTC1, SLC34A2, TMEM107, ENTPD3, LUZP2, DYNC1LI2, CSTF1, EIF2S3, SLC25A24, FBXO8, AK1, PMM2, DHX35, SELE,
LILRB1, ARL1, ZNF667, DACH1, COG6, DNER, DTHD1, ANAPC7, CDH9, IL1RN, TREM1, SF3B6, NUDT6, ZNF662, PHTF1, ATP13A3, CPPED1, PIP4K2A, LHCGR, SHQ1, FRMPD4, TLR8, ARID4A, OPN5, SYTL4,
ST3GAL1, DYDC2, KAZN, NUDCD1, MACIR, MX2, POSTN, RNF7, LFNG, XG, TENT5D, PAX3, HMGCS1, SLC26A4, ARHGEF7, EML1, VWA5A, COMMD6, L3MBTL3, C11orf71, LRRC2, GABPB1, AKT3, DHRS7, ADAT2,
CCN4, PTPRK, CBR1, TFDP2, IFT54, TEX261, TSPY3, MYO15A, TSPY4, TSPY1, ZNF146, TSPY2, CFAP300, COX7A2L, BCAR3, IL18R1, GLT6D1, TLR10, FOXI2, ARFGAP3, CAPRIN1, NEFL, TMEM254, TMEM62, CLECL1,
LPP, DELE1, ACO1, TES, NACC1, RPS6KB1, KLK6, TRIM58, SDAD1, FBXO2, TRAPPC3L, MDGA2, FOS, DUS4L, MRPS28, CCNG2, TMTC4, DISC1, TRIM35, OPA3, ADGRD1, ITGAX, RBM12B, ZNF568, CHMP4C,
ZHX1-C8orf76, ALOX5, PPM1B, SMC6, MPIG6B, VEPH1, CDIP1, ME1, ANO3, ZSCAN4, PIGK, B2M, IRF6, BAP1, ANTXR1, IRF8, CD38, FPR3, CIRSR, EN2, TTPA, DST, ITIH6, ATOH8, NPY1R,
KRTAP5-2, NUDT15, TLE3, ZRANB3, FBXO3, FPGT-TNNI3K, CCN2, OTOGL, DCPH1, HIF3A, VMP1, BCL2L15, SPOCK3, WDR64, SLU7, CREM, GOLGB1, MEGF11, DCAF10, ZNF398, RSAD2, CHCHD7, RGS20, LYRM7, TCF24,
THBD, KRTAP5-11, SMYD2, LRRTM3, BMP2K, KNSTRN, PSIP1, ABHD17B, PNKD, GORASP2, ZNF106, PRKAB2, PRPF18, KIF14, DEF6, FSHB, ZDHHC20, AMPD3, ABCB10, UBE3D, ATP1B1, CYP20A1, ASB9, PGLYRP4, SAA2,
SPTLC3, SH2D6, RAPGEF3, TMEM245, MEP1A, MAGEA8, THUMPD2, SLC66A1LP, GRIA4, CDPF1, STT3A, GLT1D1, ADAMTS19, THEM4, CLEC2D, UCHL5, SEC62, TRIOBP, KLHL4, SQLE, CGA, CD80, DNAJC24, API5, SPCS3,
GNG11, PHEX, CLEC7A, BMX, IDO2, MPZL3, SMYD1, ADH4, KLHL7, ZNF678, TMIGD1, FKBP5, NEK9, PTAR1, PAQR5, ZMYM2, WDR26, RNF145, C2orf69, PPP2R1B, HAL, MTMR7, LRP2, SRGAP3, SLC16A9,
TFAP4, SIVA1, CBR3, SIDT2, RPAP2, GHR, PCDHAC1, ARID2, ANKS1B, ADCY2, ZNF770, PPP2R5A, IL7R, ANXA10, BID, ZFP82, PIK3C2A, SPINT2, RSPH3, ARHGEF37, SMCO3, XPA, MASTL, DGKH, ASPH,
SMR3B, ARSA, PDRG1, CCDC50, SPAG11B, REPIN1, PARG, ZBTB24, NANOG, PKP4, SLC25A3, KDM4A, NMNAT1, PTP4A1, BBS10, CLINT1, DZIP1, TSTD3P, PTPN22, CTNNA3, PEX11A, CYP39A1, OCLN, C15orf62, GNB1,
MYO18B, MATN3, PFN4, KCNMB2, LMO7, SLC16A14, DNAJC10, PIGX, MATR3, NR2E3, STK32A, ELAPOR1, FRYL, MOSPD1, RBM26, LAMTOR1, SLC6A6, NHS, GOLGA8B, GOLGA8A, POF1B, FCER1A, MBLAC2, ARHGAP42, SHPRH,
NOTCH3, DNAI7, SLC17A6, ORMDL1, ETFRF1, NAA35, PDCL3, CGRRF1, TRIM47, MTMR2, DPPA2, PRKAA1, IHO1, CUL1, TRAM1, CTHRC1, TRIM26, ELAPOR2, POFUT3, ZMPSTE24, TGFBR1, TENM3, MIER1, LRBA, KNCN,
TAF1, CPE, C4orf46, FSTL5, POGLUT1, ANKRD20A3P, ZNF793, OPALIN, TNFSF13, CCT4, SLC30A5, ST8SIA2, TNFSF12-TNFSF13, PCDH11X, FGFR1OP2, DRAM1, DSE, PPP1R3A, TM4SF4, PTK2
